# Toxoplasmosis cerebral

Organism: Homo sapiens
Source: miEAA, MNDR precursor

microRNAs (1):
hsa-mir-132
